Organism: Homo sapiens
Source: GenCC gene-disease validity submissions

Genes (1):
- SLC16A1 (solute carrier family 16 member 1): limited (unknown, Labcorp Genetics (formerly Invitae)) PMID:10590411; supportive (autosomal dominant, Orphanet) PMID:10590411

Disease: metabolic myopathy due to lactate transporter defect
Identifier: MONDO:0009501
